Set: Echovirus 9 strain Hill polyprotein region 7
Species: Homo sapiens
Database: Enrichr library Virus-Host PPI P-HIPSTer 2020
Set type: human proteins that interact, or are predicted to interact, with a virus or viral protein
Resource: http://phipster.org/

Genes (21):
CLPB, YWHAG, YWHAB, YWHAQ, PSMC1, CXADR, VCP, YWHAE, ATM, BRCA1, TERF2, STAT1, YWHAH, GRB2, SRC, TK1, CD55, PSMC4, MCM7, YWHAZ, TERF1
